Organism: Bos taurus
Source: Gene Ontology annotations
Aspect: biological process
Evidence codes: IEA electronic annotation; ISS sequence or structural similarity

Genes annotated directly (3):
- FIGNL1 (fidgetin like 1): involved in, IEA
- LETM1 (leucine zipper and EF-hand containing transmembrane protein 1): involved in, IEA; ISS
- MAT2A (methionine adenosyltransferase 2A): involved in, IEA

Genes annotated directly: involved in, ISS; IEA (4):
- LRRC8C (leucine rich repeat containing 8 VRAC subunit C)
- NME1 (non-metastatic cells 1, protein (NM23A) expressed in)
- SPAST (spastin)
- UGDH (UDP-glucose 6-dehydrogenase)

GO term: protein hexamerization
The formation of a protein hexamer, a macromolecular structure consisting of six noncovalently associated identical or nonidentical subunits.
Identifier: GO:0034214
Synonyms: protein hexamer assembly; protein hexamer biosynthesis; protein hexamer biosynthetic process; protein hexamer formation
Parent terms: is a protein complex oligomerization
